Gene list: Neurotoxin altered genes
Species: Homo sapiens
Database: Enrichr library Enrichr Users Contributed Lists 2020
Set type: gene lists contributed by users
Resource: https://maayanlab.cloud/Enrichr

Genes (375):
ABHD12B, ADAMTS16, ADAMTS19, ADCY7, ADD2, ADNP, ADRA1D, AK5, AKAP5, ALOX12B, ANKFN1, ANKRD33B, ANO2, ANO3, ANO5, ARHGAP15, ARHGAP36, ARHGEF33, ARPP21, ASB4, ATG9B, BACE2, BAIAP2L1, BAIAP3, BCL11B,
BHLHE22, BMP4, BSX, C1QL3, C1QL4, CACNG5, CALCA, CALCR, CALHM5, CALM1, CAMK2A, CAMKV, CAPSL, CASR, CBLN2, CBLN4, CCBE1, CCDC24, CCDC40, CCK, CCKAR, CCL28, CCN3, CCND3, CCSAP,
CDH9, CENPE, CFAP46, CHODL, CHRM1, CHRM4, CHRNB4, CHST9, CIPC, CLCN1, CLEC18A, CLEC18B, CLEC18C, CLRN1, CMYA5, CNGB1, CNKSR2, COL11A1, COL6A1, COL6A6, COL7A1, CORT, CPNE2, CPNE6, CREB1,
CRH, CRLF1, CRYM, CYLD, CYP26A1, DCAF17, DDN, DEFB1, DGKG, DGKK, DIO3, DKK2, DPYSL5, DSC2, EBF1, EBF2, EBF3, ECEL1, EGR3, EGR4, EIF4EBP1, EMX1, EMX2, ENC1, EPHA4,
EPM2AIP1, ERICH2, ESM1, EYA2, FAM131A, FCGBP, FEZF2, FGF5, FHAD1, FOSL2, FOXG1, FOXO1, FOXO6, FREM3, FRZB, FSTL4, GABRA5, GABRE, GABRG1, GABRQ, GAL, GALNT3, GBX2, GDA, GDF10,
GLDC, GLIS3, GLP2R, GLRA1, GLRA2, GMNC, GOLM1, GPC4, GPR101, GPR149, GPR50, GRB7, GRIN2A, GRM4, GRM8, GSK3B, HAPLN3, HCRT, HGF, HNRNPA3, HOMER3, HOPX, HPCA, HPCAL4, HSD17B2,
HTR3A, HTR4, HTRA4, ICAM5, IDUA, IL16, IL20RB, INKA2, IQGAP2, IRS4, IRX6, ISLR2, ITGA4, ITGA8, ITPKA, KCNA5, KCNG1, KCNG2, KCNH3, KCNH5, KCNH8, KCNIP2, KCNJ4, KCNN1, KCNN3,
KCNQ2, KCNQ5, KCNS1, KCNT1, KCNV1, KCTD12, KDM2A, KRT2, KRT73, KRT9, LHX2, LHX6, LMO7, LMX1A, LPL, LRRC10B, MAB21L2, MAGEL2, MAS1, MC3R, MDFIC, MEF2C, METTL24, MICAL2, MKX,
MLIP, MMD, MMP17, MPZ, MYO5B, NAPG, NECTIN3, NETO1, NEUROD1, NEUROD2, NEUROD6, NFE2L1, NGB, NKAIN3, NKAPD1, NNAT, NNMT, NPR3, NPSR1, NPTX1, NPTX2, NPY, NPY2R, NR3C2, NR4A3,
NRGN, NTN1, NTN5, NTNG1, OPRK1, OTOF, OTOGL, OTP, OVGP1, PAPPA2, PARPBP, PCDH20, PCDH7, PCDHA11, PCDHA2, PCDHA3, PCDHA9, PCDHAC2, PCDHGB1, PCDHGB4, PCDHGC5, PDE1A, PDYN, PEG10, PGAM2,
PHOSPHO2, PKP2, PLCH2, PLEKHG4, PLPPR4, PNLDC1, POMC, POPDC1, POPDC3, POU4F1, PPIG, PRDM8, PRKCD, PRKCG, PRL, PRLR, PSRC1, PTGS2, PTH2R, PTHLH, PTK2B, RAB40A, RAB40AL, RAB40B, RAB6A,
RAB6C, RAB6D, RAMP3, RASAL1, RASL10A, RASL11A, RBFOX1, RFX3, RGS14, RIMS3, RIN1, RLF, RLN3, RPL29, RPRML, RSPO1, RSPO2, RTBDN, RTL1, RTL5, RTN4RL1, RTN4RL2, RXFP1, SCN5A, SEMA6D,
SHISA6, SHOX2, SIX1, SLC17A6, SLC17A7, SLC17A8, SLC22A3, SLC26A4, SLC30A3, SLC35D3, SLC44A5, SLC47A1, SLC47A2, SLC5A11, SLC67A2, SLC6A4, SLC9A4, SLIT3, SLITRK2, SMOC2, SORCS1, SOWAHA, SPATA33, SPINK8, SSTR4,
ST6GALNAC5, STIM2, STK35, STRA6, STUM, SUSD2, SV2B, SYNPO, TACR3, TBATA, TBC1D8B, TBR1, TCF7L2, TDO2, TERB1, TESC, TFAP2B, THBS4, TIAM2, TIMM22, TIPE3, TMC4, TMEM121B, TMEM26, TNNT1,
TNNT2, TOP2A, TPH2, TRH, TRHR, TRPC4, TSPAN18, TTLL8, TTN, TTR, UBAP1L, UPK1B, USP50, VGLL3, VIPR1, VIPR2, VWA5B1, WASF1, WDR77, WFIKKN2, WIPF3, ZBTB16, ZBTB18, ZDHHC23, ZSCAN2
